Compound: PD005829
Species: Homo sapiens
Database: Probes & Drugs

Targets (4):
- PRSS2 (serine protease 2): biochemical pActivity 4.64
- F2 (coagulation factor II, thrombin): biochemical pActivity 9.13
- PRSS1 (serine protease 1): biochemical pActivity 4.64
- PRSS3 (serine protease 3): biochemical pActivity 4.64
